GO term: MHC class II protein complex assembly
Species: Mus musculus
Database: Gene Ontology annotations
Description: The aggregation, arrangement and bonding together of a set of components to form an MHC class II protein complex.
Identifier: GO:0002399
Parent terms: is a MHC protein complex assembly
Child terms with annotated genes: peptide antigen assembly with MHC class II protein complex (10)
Aspect: biological process
Evidence codes: ISO sequence orthology

Genes annotated directly (2):
- H2-DMb1 (histocompatibility 2, class II, locus Mb1): involved in, ISO
- H2-DMb2 (histocompatibility 2, class II, locus Mb2): involved in, ISO

Further genes annotated to more specific terms (8):
B2m, H2-Ea, H2-DMa, H2-Ob, H2-Oa, H2-Eb1, H2-Aa, H2-Ab1
